# rhombomere 8

Organism: Mus musculus
Source: Enrichr library Allen Brain Atlas
Set type: genes expressed above or below the brain average in a brain structure
Resource: http://www.brain-map.org/

Up-regulated or higher (301):
Aanat, Aass, Abca7, Abtb2, Acrbp, Adam19, Adam7, Adamts10, Aif1, Ak8, Alms1, Angptl6, Ankrd35, Ano2, Anxa4, Apcs, Aph1a, Apoa5, Aqp9, Arhgap28, Armcx5, Asb11, Asb2, Asb6, Asb9,
Aspg, Tat, Atp1b4, Aurkb, Awat1, Axin1, Baz2b, Bdkrb2, Bivm, Bpifa3, C10ORF2, C11ORF73, C16ORF58, C16ORF62, C2cd4a, C8ORF59, C8ORF74, C9ORF173, Cabyr, Capn1, Casp8ap2, Ccdc34, Ccr6, Cd80, Cenpk,
Chrng, Cldnd2, Cln8, Cndp1, Cops9, Creb3l1, Crh, Cyp2r1, Dcdc5, Dctd, Dcun1d4, Ddt, Ddx11, Dennd2c, Dmrta1, Dnai7, Dnajb7, Dnmt3a, Dok4, Dpt, Dpysl4, Dtd1, Dusp28, Dydc2, Edem1,
Efhd1, Eif4enif1, Elf4, Engase, Esyt1, Etv3, Evpl, Exog, F11, F2rl2, Fam111a, Fam169a, Fam170a, Fam170b, Fbxo17, Fbxw8, Fmn1, Folr2, Frs3, Fstl1, Galnt12, Gba1, Gbe1, Gbx2, Gcnt3,
Gemin5, Gfus, Ghrh, Gjd2, Gp2, Gpha2, Gpr157, Gpr183, Gpr63, Gpr82, Gpx7, Grin3b, Gsc, Gtf3a, H3c8, Hal, Hars1, Hars2, Hectd3, Higd1a, Hilpda, Hmx1, Hoxa2, Hoxb5, Hoxc4,
Hoxd10, Iho1, Il12rb1, Ing1, Iqcj, Irgm1, Itgae, Itgax, Itgb1bp2, Jkamp, Kcna7, Kcng1, Kcnj13, Kcnj8, Kcp, KIAA0391, KIAA1919, Klf1, Klhl15, Klhl24, Krtap15-1, Nrl, Lhx5, Lmo2, Lrrc34,
Lrriq4, Ly6g6d, Lyzl6, Mall, Mapk12, Mat1a, Mc3r, Mc4r, Mcc, Cblif, Mlxipl, Mpz, Mrap2, Mrpl10, Mrpl33, MS4A6A, Msgn1, Msto1, Mtap, Myb, Myl12b, Myo1a, Nat9, Ncoa4, Nfatc2ip,
Nrf1, Nfe2l2, Nkrf, Nod1, Nod2, Nodal, Myc, Nr1h3, Oaz2, Ociad1, Olig3, Or10c1, Or13a1, Or13g1, Or2c1, Or2t6, Osbpl1a, P2rx3, Palb2, Pam16, Parp16, Parvb, Patl2, Pax7, Pax8,
Pcbp3, Pcdhb2, Pcsk4, Pdlim2, Pigx, Pkd1l3, Pla1a, Plac8, Plcd4, Plk3, Plxna3, Pmel, Poc1b, Pou2f3, Pou4f1, Pou4f3, Pphln1, Prkab1, Prrx2, Prss35, Pspn, Ptgfr, Ptpmt1, Ptpn18, Ptpn7,
Ptprm, Ptprt, Pus7, Rab32, Rarres1, Rbms1, Rem1, Rgs19, Rgsl1, Rims4, Rtkn, Sack1e, Samd3, Sart1, Scn9a, Sdr16c5, Sema5b, SERPINA3, Setbp1, Shh, Siglece, Sit1, Slc11a2, Slc25a31, Slc4a8,
Slc6a16, Slco1c1, Snx22, Spint4, Srprb, St8sia4, Sycp3, Tacr2, Taf1d, Tas1r3, TAS2R1, Tbx15, Tbx21, Tcfl5, Tent5d, Thtpa, Thumpd2, Tigd4, Timm17a, Tmc1, Tmc4, Tmed5, Tmprss5, Top2a, Tph2,
Troap, Trpm1, Tsc22d4, Tshb, Ttc34, Tube1, Tyms, Unc93a, Veph1, Vrtn, Wdfy4, Wdr72, Wdr81, Wnt10b, Wnt2b, Wnt4, Wnt8b, Xpnpep2, Zfp341, Zfp511, Zfp618, Zfp654, Zkscan2, ZNF408, ZNF559-ZNF177,
Zp2

Down-regulated or lower (300):
1700024G13Rik, 4833439L19Rik, Acox1, Adipoq, Agap2, Agbl5, Ahsa1, Alas1, Aldh3a2, Anapc16, Anapc4, Ap3m2, Api5, Apip, Aqp3, Arcn1, Arfgap3, Armc5, Atad1, Atat1, Atg13, Atp6v0d1, Atxn7l1, B3gat1, Banp,
Bbs9, Bcap29, Bex4, Blk, Brox, Btbd7, Btg2, C11ORF30, C12ORF10, C1qa, C1qc, C2ORF72, C6ORF62, C7ORF43, Cbx7, Cdc23, Cdh11, Cdk17, Cdk5, Cdx1, Cfb, Chd3, Cilk1, Cirbp, Cnot10,
Cnpy4, Cntrob, Cog2, Commd3, Comt, Cpox, Cpsf7, Csf1r, Ctsa, Ctsc, Ctsh, Cyc1, Cyp46a1, Dcaf12, Deaf1, Derl1, Dgat2, Dgkg, Dhx30, Dhx8, Dis3l2, Dnajc4, Dolpp1, Dync1li1, Dynlrb2,
Ebi3, Edc4, Eef1b2, Eef1g, Egfl7, Ehd2, Eif3m, Elfn2, Elmo2, Elp2, Enox1, Ereg, Esco1, Exosc10, Exosc7, F2rl1, Fam20b, Fbh1, Fbxo25, Fbxw11, Fermt2, Fkbp1a, Flad1, Flcn, Flot1,
Fos, Fubp1, Fxr2, Gabra1, Gabrb2, Gamt, Gapvd1, Gga1, Galt, Gpr50, Grtp1, Haus5, Hcfc2, Herc1, Hmg20a, Hnrnpk, Hnrnpu, Hpcal4, Hspa2, Iffo2, Ift38, Ilk, Isca1, Itgb7, Itm2b,
Itpr1, Kansl1, Katnal1, Kbtbd4, Kcnf1, Kcnj9, Kcnmb4, Kctd11, Kdm3a, Kdm5b, KIAA1324, KIAA1598, Klf4, Klhdc4, Kmt5b, Kri1, Lactb2, Lin37, Lrrn3, Lztr1, Macroh2a1, Madd, Man1a2, Mast3, Mat2a,
Matr3, Mbd6, Med29, Mettl8, Mlf2, Mprip, Mpv17l2, Mri1, Mrps16, Mtmr4, Myt1l, Ncf2, Ncoa3, Ndel1, Nedd4l, Nedd8, Nono, Npepps, Nr2f1, Nr2f2, Nsf, Nucks1, Nudt2, Oaf, Osbpl2,
Oxct1, Pa2g4, Palm, Pank1, Parp8, Pcbp4, Pcdh1, Pcmtd2, Pde10a, Pdx1, Pdzd11, Pdzd4, Pecr, Pes1, Pex3, Phf14, Pigyl, Pkm, Pnoc, Pomgnt1, Pprc1, Prokr1, Prr14, Psmc3ip, Psmd3,
Pten, Ptk2, Ptprn2, R3hdm2, Rab24, Rab6a, Rac1, Retreg2, Rhbdl1, Rhobtb2, Rictor, Rnase13, Rnasek, Rnf114, Rnf122, Rnf180, Rpl11, Rps15, Rps3, Rsbn1, Rtl6, Rtn1, Sap30bp, Sar1a, Sdccag8,
Sdhc, Senp2, Senp3, Senp6, Sergef, Sh2d5, Shisa7, Sidt2, Sike1, Slc16a13, Slc17a9, Slc25a23, Snai1, Snd1, Snrnp70, Snx15, Sobp, Sox18, Spats2, Spats2l, Spcs1, Spg21, Spink1, Srpx2, Ssr3,
St3gal4, St6gal1, Stk16, Sulf2, Syngap1, Sys1, Tafa3, Tagap, Tbc1d13, Tbc1d8, Tdrkh, Tecpr1, Tef, Tm4sf5, Tmbim6, Tmed7, Tmeff2, Tmem132a, Tmem198, Tollip, Tom1, Trafd1, Trappc9, Trit1, Tspyl1,
Tubgcp5, Tusc3, Ube2h, Ubp1, Unc13b, Unc45a, Unc79, Upb1, Usp4, Vmac, Vopp1, Vps33a, Vps37d, Vps52, Vti1b, Wdr26, Wdr5, Wipi1, Zbtb2, Zfand6, Zfp207, Zfp280d, Zfp608, Zmynd11, ZNF644
